microRNA set: KRTAP12-2
Species: Homo sapiens
Database: miEAA, miRTarBase mature

microRNAs (1):
hsa-miR-339-5p
